microRNA family: miR-128-3p (seed CACAGUG)
Species: Homo sapiens
Database: TargetScanHuman 8.0
Description: Members: hsa-miR-128-3p UCACAGUGAACCGGUCUCUUU; hsa-miR-216a-3p UCACAGUGGUCUCUGGGAUUAU; hsa-miR-3681-3p ACACAGUGCUUCAUCCACUACU
Method: default predictions from seed matches in 3' UTRs; a lower score predicts stronger repression

Cumulative weighted context++ score -0.4 or lower (105):
- ONECUT2 (one cut homeobox 2)
- VWC2L (von Willebrand factor C domain containing 2 like)
- PDIA5 (protein disulfide isomerase family A member 5)
- DCUN1D4 (defective in cullin neddylation 1 domain containing 4)
- RAB20 (RAB20, member RAS oncogene family)
- CXADR (CXADR cell adhesion molecule)
- ORC5 (origin recognition complex subunit 5)
- MOSPD3 (motile sperm domain containing 3)
- GPATCH2L (G-patch domain containing 2 like)
- CA10 (carbonic anhydrase 10 (inactive))
- TBC1D9B (TBC1 domain family member 9B)
- SEC61A1 (SEC61 translocon subunit alpha 1)
- BAG2 (BAG cochaperone 2)
- PRKX (protein kinase cAMP-dependent X-linked catalytic subunit)
- KCNK10 (potassium two pore domain channel subfamily K member 10)
- SH3BGRL2 (SH3 domain binding glutamate rich protein like 2)
- ECE1 (endothelin converting enzyme 1)
- ZNF385D (zinc finger protein 385D)
- NXT2 (nuclear transport factor 2 like export factor 2)
- LAPTM4B (lysosomal protein transmembrane 4 beta)
- GATA6 (GATA binding protein 6)
- SNX12 (sorting nexin 12)
- GRIN2D (glutamate ionotropic receptor NMDA type subunit 2D)
- CASP8 (caspase 8)
- STAB2 (stabilin 2)
- PLAGL1 (PLAG1 like zinc finger 1)
- ST6GALNAC3 (ST6 N-acetylgalactosaminide alpha-2,6-sialyltransferase 3)
- DIRAS1 (DIRAS family GTPase 1)
- BAZ2B (bromodomain adjacent to zinc finger domain 2B)
- GLTP (glycolipid transfer protein)
- SPG21 (SPG21 abhydrolase domain containing, maspardin)
- H3-3B (H3.3 histone B)
- TTC39A (tetratricopeptide repeat domain 39A)
- SFXN2 (sideroflexin 2)
- GTF2A2 (general transcription factor IIA subunit 2)
- MDN1 (midasin AAA ATPase 1)
- GALNT7 (polypeptide N-acetylgalactosaminyltransferase 7)
- VEGFC (vascular endothelial growth factor C)
- CASC3 (CASC3 exon junction complex subunit)
- RND3 (Rho family GTPase 3)
- ZBTB37 (zinc finger and BTB domain containing 37)
- YPEL3 (yippee like 3)
- TMEM167A (transmembrane protein 167A)
- TMX1 (thioredoxin related transmembrane protein 1)
- NHS (NHS actin remodeling regulator)
- CDIP1 (cell death inducing p53 target 1)
- KCNJ6 (potassium inwardly rectifying channel subfamily J member 6)
- PITHD1 (PITH domain containing 1)
- ISL1 (ISL LIM homeobox 1)
- GMPS (guanosine monophosphate synthase)
- MIPOL1 (mirror-image polydactyly 1)
- MINPP1 (multiple inositol-polyphosphate phosphatase 1)
- PPP4C (protein phosphatase 4 catalytic subunit)
- NREP (neuronal regeneration related protein)
- EFR3A (EFR3 homolog A)
- RYBP (RING1 and YY1 binding protein)
- SNAP25 (synaptosome associated protein 25)
- APEX1 (apurinic/apyrimidinic endodeoxyribonuclease 1)
- BEND4 (BEN domain containing 4)
- MEGF11 (multiple EGF like domains 11)
- UBE2N (ubiquitin conjugating enzyme E2 N)
- UBE2E2 (ubiquitin conjugating enzyme E2 E2)
- CCDC71 (coiled-coil domain containing 71)
- UBE2NL (ubiquitin conjugating enzyme E2 N like (gene/pseudogene))
- RGS17 (regulator of G protein signaling 17)
- NEK2 (NIMA related kinase 2)
- PHF6 (PHD finger protein 6)
- RNF38 (ring finger protein 38)
- VANGL2 (VANGL planar cell polarity protein 2)
- VANGL1 (VANGL planar cell polarity protein 1)
- CCDC92 (coiled-coil domain containing 92)
- WEE1 (WEE1 G2 checkpoint kinase)
- FNDC4 (fibronectin type III domain containing 4)
- IGLON5 (IgLON family member 5)
- AK2 (adenylate kinase 2)
- CABLES2 (Cdk5 and Abl enzyme substrate 2)
- PRKD1 (protein kinase D1)
- DUSP18 (dual specificity phosphatase 18)
- SEC22A (SEC22 homolog A, vesicle trafficking protein)
- POGZ (pogo transposable element derived with ZNF domain)
- G6PC3 (glucose-6-phosphatase catalytic subunit 3)
- MOB1B (MOB kinase activator 1B)
- TMSB10 (thymosin beta 10)
- LBH (LBH regulator of Wnt signaling pathway)
- FAM184A (family with sequence similarity 184 member A)
- POGLUT1 (protein O-glucosyltransferase 1)
- PHGDH (phosphoglycerate dehydrogenase)
- SZRD1 (SUZ RNA binding domain containing 1)
- YWHAB (tyrosine 3-monooxygenase/tryptophan 5-monooxygenase activation protein beta)
- TCEANC2 (transcription elongation factor A N-terminal and central domain containing 2)
- NOVA1 (NOVA alternative splicing regulator 1)
- AKIRIN1 (akirin 1)
- XCR1 (X-C motif chemokine receptor 1)
- BLOC1S5 (biogenesis of lysosomal organelles complex 1 subunit 5)
- PLK2 (polo like kinase 2)
- PPP1CC (protein phosphatase 1 catalytic subunit gamma)
- PAIP2 (poly(A) binding protein interacting protein 2)
- EML1 (EMAP like 1)
- CLPP (caseinolytic mitochondrial matrix peptidase proteolytic subunit)
- RNF182 (ring finger protein 182)
- PHB1 (prohibitin 1)
- H3-5 (H3.5 histone)
- MOSMO (modulator of smoothened)
- SH2D3C (SH2 domain containing 3C)
- MIER2 (MIER family member 2)

Score from -0.4 to -0.2 (349):
NLN FAM133B WNK3 TMEM132E TAF4 PDE8B SH3RF1 IGSF3 ZBTB34 HMGB3 PDE3A APLNR DDAH1 RBPMS2 BEX3 C1orf52 SAMD9L RET SLC26A11 ABHD17B STK24 XPR1 CSRP2 SV2A ADORA2B
ABHD12B SYT1 EN1 GALNT5 ZEB1 NAA50 RETREG3 MMD NRP2 MAPK14 SMAD9 NALF2 ZFP36L1 PXN AMMECR1L ATP5MC3 LRRFIP1 ZNF618 SMARCA2 CBX5 ALDH4A1 MAP2K7 ATP8A1 CDS1 PPME1
PKIB MDFI NEUROD4 UBR1 MIR1915HG AK4 STK35 OSBPL10 TNPO1 THAP1 FRMPD3 NAV3 PPFIA2 PPARG PNRC2 ARF3 AGFG1 DCP1A SLC35F3 RP11-122A3.2 PHF24 COX7B TNR NDST1 NDUFS4
GCC2 SAMD12 C19orf81 FAM193B LIN7C SSH1 SGMS1 ELP6 F3 TMEM91 ZNF488 DVL2 THOC1 KBTBD11 MIEF1 SMPD3 GRIA1 SRSF9 UBE2D1 CCDC149 MVB12B SS18 UBE2E3 ZNF652 SPRY2
DCAF7 CYB561D1 MARCHF8 CSF1 TMEM229A SMAP1 ROR1 AFF4 HOXA9 KPNA5 MAPK6 CDH11 DNAAF9 CDH24 ERMP1 TRMT2A KCNA4 UNC13C SHISA6 RELN LDLRAD3 FBLN5 NGFR GSPT1 GPD2
SEM1 EEIG1 DLGAP3 ZNF462 JAG1 UST NALF1 TDP1 CYP39A1 RP1-170O19.20 TMEM64 POM121C NR2F6 REPS1 TSTD2 STIM2 SEC24A NPEPPS TRIM23 ABL2 SREK1 STRN4 CLP1 SRPK2 CITED2
KITLG FBXO33 TYW1 GREM1 ARHGEF11 PKIA DCX TEAD1 DNAJC3 RGL2 LRATD2 FAM133A LIN28B GNG12 AMD1 SRGAP2 UGCG ARB2A MCF2L WDR7 GCC1 SLC6A1 RAB24 HBEGF DIRAS2
ING5 CACNA2D3 FBXL20 HOXB8 GAB1 EDRF1 NR2F2 HGF RASGEF1B FUBP3 COLQ CCDC88C ZNF385A HOXA5 ERC2 JCHAIN SP2 MTDH KCNK2 CA7 CNR1 GOLGA6C OSER1 NUS1 PAX9
SCAMP3 CLCN6 KDM7A ELMO1 ULK1 ARHGAP12 PPIF NRIP2 NGLY1 FBLN2 TLK2 PLXNC1 ZNRD2 CAPN7 LIN28A RSBN1L STAT1 MPPED2 SOX7 SALL4 FLRT3 BTG2 PLEKHH2 OTX2 GNS
GALNT3 TMTC2 DTX4 UBE2F WNK1 PDHX PDE7B MDM4 UGT8 DUSP5 HAO1 COL21A1 SLC39A13 ARRDC4 PDLIM2 GOLM1 CBFB LRAT NRBF2 CTDSP2 BMI1 FOXQ1 IRS1 SLC6A6 FBXO30
RAB33B MTSS2 ID3 PPP4R2 GPR135 MED14 BMP2K COMMD3-BMI1 E2F7 PALS2 GATAD2A NABP1 CABP1 KAT7 ZNF784 MSL1 BCORL1 PTPN5 HIC1 ELOVL6 KCND3 EPB41L4A CORO1C FAM78A CRKL
SLC39A11 GPR61 ARPP21 MSANTD3-TMEFF1 WBP1L NEUROD6 SMURF2 VPS4B THAP11 HOXA13 SP1 CSDC2 RRAS SOCS6 PCM1 NCBP3 FBXW7 TMCC1 FAM222B TGFBR1 MME RUNX1 TPD52L2 KCNN3 ACTA2
GOLGA6A SAMD10 CCNG1 EYA4 SNX18 UNKL LDLR CCDC50 ZKSCAN2 RPS6KA5 ARL8B TRABD SAYSD1 SOCS5 HAND2 WASHC4 NAA15 UBR5 HIPK2 TMEM151B CACYBP RNGTT UAP1 POU2F3 RAB27A
GPAM GRIK3 DAZAP2 RNF144A KLF4 EGR3 UBE2W MATN3 MLLT10 TCIM C2CD2 SP4 RAP1B TMEM25 YPEL2 TMEM170A AGFG2 GCNT2 RCAN2 TMEFF1 TFEB MYOCD ABCB9 KLHDC8A

Score weaker than -0.2, or not scored (771):
FOXN3 KPNB1 CSRNP1 CCNY RBM15B SNAI1 GOLGA6D STOX2 DTX1 MTA3 OPA1 DLG2 CRTC1 GHR TBC1D4 EPB41 CPEB3 TFDP2 MYT1 SLC7A14 EFNB2 KCNA6 E2F3 KCNJ3 NFE2L2
MICU3 PAPPA HOXA10 ELOVL4 CA12 ITPKC GAD1 DCUN1D1 BACE1 PPP4R1L PLAGL2 STIMATE CTH NPAS3 PELI3 PLCE1 FEM1B UBE2V1 UNC80 HYCC1 NCAM1 DLL4 TMEM123 PRR12 TANC2
WIPF2 COL3A1 SEMA6D MAN2A2 FAM222A SCD BLTP1 IPO7 GSPT2 VWDE TRPV3 RNPEPL1 FRYL DDI2 SYT2 IKZF1 IRS4 GREB1L NEO1 SFMBT1 CDR2L STEAP3 DOT1L PLXND1 TTC28
LRP6 OTUD7A GORASP1 ACOT11 NAIF1 ZHX1 MED13 PLAA ADAM19 RORA NFASC CDK18 MSI1 ZNF185 HIVEP3 CCDC28B FOXP4 EPB41L2 OTULIN PTGR3 NR5A2 CEP135 FKBP14 AGRN RAB15
ZC3H12B CISD2 ARX NFX1 ILDR2 PPM1E CCNK NXF1 MAFG ARID2 HCN4 TXNIP SIX1 RXRA SPOPL POTEM LINC03040 MPP2 ADCY6 CACNA1A SEMA7A LMNB1 INSM1 MBTD1 MARCKS
RFX3 FAXC MAP3K2 MTMR4 MNT CCT3 NUP210 NMRK1 SLC38A4 GPR75 PRELID2 PHLPP2 PDE3B LCOR PDPK1 TAOK1 SCYL3 PTGDR HNF4G PTPRT ZFHX3 APPBP2 TIAL1 BAHD1 JADE2
POU3F3 DMBX1 ATP2B1 CCNJ PMF1-BGLAP SRCIN1 ELAVL2 MIGA2 VCAN PHC2 NCOA7 PLPPR5 TGFBR2 TRIM67 MKNK2 AGO2 NCS1 SEMA6A CPNE2 MET VAV3 GLRA2 SMIM14 TMEM170B FCHSD1
C1orf21 RAPGEF2 PDE10A PDLIM4 CDON ATP10B LYSMD3 RAD51D NEDD4 ZNF608 FOSB GDF6 MAP4K5 POFUT1 SLC16A10 BMP3 PER2 SPRY3 CHRM2 CSE1L SFPQ ANKFY1 GFPT1 SPTBN1 GATA2
COLGALT2 STAC TBC1D13 LMX1B TLNRD1 DPYSL5 ZCCHC24 SHH BRSK2 RASD2 RNF146 SOWAHA ZC3H12D RSBN1 SRL ZNF704 NFAT5 FOSL2 NR1D2 CAMK1D MDGA1 PIK3R1 THRB LZTS3 SLIT1
FAM177A1 PGP BMPR2 DNAJB1 CLSTN2 ZMYM4 CCDC120 DUSP13B EHD3 ARID1B SOS1 MARCHF5 ZBTB20 DDHD1 CAND1 TMEM266 LOX SPATA2 RIPOR2 PARD6B RERE NETO2 PFKM NBEAL1 EYA1
SIRT1 PLEKHM1 POU2F1 RP13-996F3.5 DEPDC1B ZBTB14 ARID3A TEX2 CTDSPL2 SLC10A7 ARMC8 LANCL3 PCGF3 RPN1 ERP44 PTPRB MANEAL SURF4 PDE1B SHE POTEG LMBR1L KLHL18 TNRC6B KIRREL1
ADAMTS5 PCDH9 LPCAT1 TGOLN2 BRWD3 TRAF3 TRIP4 EIF2B3 DENND11 ERG PEAK1 CALN1 SLC22A23 PAIP2B PLPP3 LHX1 HAPLN1 GRAMD2A SLC25A25 TERF2 SLIT2 SLK TCF4 CNTN2 CDYL2
TENT4A PSME3IP1 SH3PXD2A PANK1 SAMTOR PRCP RARA RAB39B DNAJC13 MBD5 FGD6 RPL36A-HNRNPH2 HSPD1 ADAMTS10 ZNF638 TNIK SLC24A4 SPTLC2 NIBAN1 MSI2 GOLGA6B PRICKLE1 FOXP2 CAPZA1 RPGRIP1L
TBC1D22B RAB4A RGPD6 ELFN2 ACVR1C RPS6KB1 CHST1 MEPCE STK39 PGAP1 FUT9 NPAT NT5C1A ACVR2A CCM2 KIF3A CCDC88A ATP9A MAGI3 RESF1 NSD1 FOXO4 WNT3A TUB MBOAT2
DENND5B RP11-192H23.4 SLC8A1 GOLGA8A EIF2S2 RGPD4 CNOT1 ADCY2 RUFY3 HEG1 DOCK11 FBRSL1 KCTD16 GDF11 SAR1A MED1 FOXB1 GPRIN2 LARP4 EPHB2 PTCHD1 CDS2 METTL21A IKZF2 DCC
TMED5 TAS2R5 TGFBR3 KPNA3 NKX3-2 KMT2C TGIF2 LIMK1 DCAF17 BAK1 SCN3B PEG10 DCBLD2 TMEM120B ZNF280C PRDM16 ADGRG6 ALG9 PLPPR1 NOL4 NEK6 EN2 CPD NFIA DDX6
TAL1 CCDC85C EIF5 CEMIP SFMBT2 SERTAD2 SS18L1 ZBTB39 CDH5 TMEM248 ST8SIA4 ZC3H12C NRXN1 PDPN BRPF3 PITPNM2 NEMP2 RALGAPA2 IPMK HTT RLIM BRSK1 TOX4 ITGA8 ADGRD1
ENAH USP42 LYPD3 SCN1A ADGRA3 NPTX2 CNN3 PEDS1-UBE2V1 PDGFRA SUZ12 GRB2 SPINDOC RIMS3 NIPBL KCNMB4 PDK1 DGKI NPTX1 PHF20 ITGA2 AFAP1 BICC1 TRAPPC8 EPB41L1 GOLGA6L10
NEURL4 DTNA CBFA2T3 CCNT2 KCNA1 ATXN3 CHIC1 KSR1 GPRIN3 FRMD4A MYH10 CECR2 DKK2 SLC30A7 TXLNG TTC9 MTURN RAI14 ONECUT3 E2F6 MGAT4B MXI1 ZNF827 SRSF1 DIDO1
DCPH1 GXYLT1 BCL2L13 AP5M1 PDS5B EBF4 IFFO2 KDM3A RNF141 GRIN2B THAP2 STK40 MN1 KPNA6 IKZF5 PAPSS2 ADAM10 MICAL2 DST CNOT7 NEURL1B NF1 TET1 SLCO3A1 MGAT1
NAPEPLD STAG1 RASA2 PGM2L1 VAT1L KIAA1549 ZFHX4 GNB5 MAPK8IP3 BZW1 PRPF19 MYBL1 TAF3 PLAG1 ARFGEF1 NETO1 STK38L GGA2 HSD17B8 MUC19 SETD7 CACNG2 ITGA5 HOXC6 ZNF395
EHF PSEN1 SYNDIG1 NRARP LEP PIK3C2A TBC1D25 CLCN5 NECTIN4 AMER2 ALDH1L2 MBLAC2 PALM2AKAP2 FADS1 CCN4 HLX CPEB4 PTGER3 FURIN AGO3 CRP TMBIM6 SBNO1 ANK2 SHOC2
NTN1 HDAC4 GFPT2 MAPK1 ITSN2 SLC25A16 SPTY2D1 PDK3 ARHGEF37 NFIB GABBR2 DRP2 DLK1 KBTBD8 NACC2 COL11A2 PPP1R9A PCDH1 INO80D RBP2 HYCC2 TNRC18 ASAP1 GPR174 PTBP2
FBXO21 LONRF1 GJA3 PTPN9 KLF3 IGF1 RORB KIAA1549L MAP3K4 CTDSPL PDP2 FGF14 HIP1 SASH1 PLA2G15 SET GNA13 PLEKHH1 SMG1 SLC29A4 AFF3 ATL3 KMT2A HNRNPF FZD3
SYNRG TSPAN14 BEND3 SMAD2 TSC1 TAF5L ROBO1 ABCA12 RP13-996F3.4 HIPK3 SKOR1 KLHL31 FUBP1 SCAI PLCL2 APBA2 DROSHA TLX1 GOLGA6L4 DAB2IP TACC1 EEPD1 LIFR CNNM2 EDEM3
PURA HECTD1 PELI2 GRM5 GABRB1 PIK3CA ABCA1 BHLHE41 VCL STK32B DDB1 DPY19L3 SLC39A10 ADCY3 SLC35F1 PACS1 DCP2 COL27A1 DGKE SIPA1L3 ZZZ3 UBE2K MAPRE2 KAT6A SATB2
SFRP1 FAAP24 URGCP MAPKAPK3 FOXN4 MED12L LSM12 KIAA0232 GSK3B ZMAT3 PEDS1 CCDC6 MED13L SUCO LASP1 MEIS2 FAM53C CREBRF HUNK ZBTB42 SLC7A11 SLC9A7 SMAD5 NCAN COL26A1
BCL3 ARHGAP21 AXIN1 RAB11FIP1 WDTC1 BBX PNISR PTCHD4 MACROH2A1 SYDE1 SLITRK3 RCOR3 CREB1 PRMT8 FAAP100 MIER3 PAX6 SOX11 EBF3 UPF1 ZFP36L2 PHAF1 USP49 PPIG LMTK2
FIGN SLC16A1 MAN2A1 KCNK12 FAM13A NRK JMJD1C NAV2 OAF TRERF1 ZNF800 LSAMP SGPP1 MFHAS1 ZBTB3 QKI CDC6 SIK1 TMEM178B ATP11B GAREM1 RREB1 PTGFRN ABHD5 INSR
VGLL3 KCMF1 NIPAL4 ARHGAP19-SLIT1 PCNX1 UBN2 ARID4B SLC5A3 ZNF24 RAD54L2 VASH2 UBXN7 SMIM17 ELL2 CNOT6 B3GNT7 N4BP1 SORL1 WSB1 ATXN10 REEP2 USP46 PTPN4 DYNLL2 FXR2
CKAP4 ADD2 KCNAB1 SRP72 RSPO3 NPTXR NCOA1 CABLES1 SERBP1 C11orf87 CADM1 PPARGC1A P2RY2 EDAR AGPAT3 CD2AP WDFY2 EFNA2 NEBL CLCN3 MAPK10
